Organism: Candida albicans SC5314
Source: Candida Genome Database phenotype annotations

Genes whose perturbation gives this phenotype (2):
- SUR7 (Sur7p): null, homozygous diploid, classical genetics PMID:22202230
- ESA1 (NuA4 histone acetyltransferase complex catalytic subunit): reduction of function, homozygous diploid, classical genetics PMID:40795216

Phenotype: resistance to chemicals: decreased (cadmium dichloride)
Parent terms: is a resistance to chemicals: decreased
